Disease: polycystic liver disease 3
Species: Saccharomyces cerevisiae S288C
Database: Alliance of Genome Resources disease annotations
Description: A liver disease characterized by the development of multiple liver cysts that usually becomes apparent in adulthood that has material basis in heterozygous mutation in the ALG8 gene on chromosome 11q14.
Identifier: DOID:0060976
Synonyms: PCLD3; polycystic liver disease 3 with or without kidney cysts
Parent terms: is a polycystic liver disease
Evidence codes: IEA electronic annotation

Associated genes (1):
- ALG8 (dolichyl-P-Glc:Glc1Man(9)GlcNAc(2)-PP-dolichol alpha-1,3-glucosyltransferase): implicated via orthology, IEA based on ALG8 (Hsa)
